SLC2A9 (Homo sapiens): relations recorded in MSigDB transcription factor motif sets

SLC2A9 has its expression controlled by ETS2; TFCP2.